Macrophage Spleen Mouse
Mus musculus, Enrichr library CellMarker 2024

Set type: marker genes of a cell type
Resource: http://bio-bigdata.hrbmu.edu.cn/CellMarker/

Genes (141):
Rpl28, Rufy1, Them6, Apex1, Cd3e, Cd3d, Nenf, Pafah1b3, Ensa, Nhp2, Ppfia4, Ppm1g, Brd1, Foxred2, Banf1, Ube2l3, Myg1, Spib, Cirbp, Anp32b, Mtln, Dxo, Smarcd1, Nop16, Clint1,
Rhno1, Rbm5, Ciz1, Tbc1d2b, Ncoa6, Nr2c2ap, Rnpepl1, Pik3c3, Tsc22d1, Rnaseh2c, Sec13, Hbp1, Creld2, Sh2b1, Scamp2, Sh2b2, Srebf2, S1pr1, Cmtm7, B3gat3, Nmt1, Cxxc5, Pik3r4, Coa3, Tmem163,
Ccdc88c, Iqgap2, Prmt7, Itpr3, Sh3glb2, Rpl11, Lsp1, Dctn2, Ttc7, Alkbh6, Med8, Nckipsd, Slc66a3, Nap1l4, Golga4, Tmem221, Bbip1, Lamtor5, Pknox1, Hsdl1, Borcs5, Klhl7, Fcgr2b, Dtnbp1, St6gal1,
Rpl15, Dtx2, Arhgef11, Cep20, Ctnnbl1, Tpd52, Anapc5, Pon2, Itgam, Crebbp, Gnb2, Mis18a, Trit1, Get3, Csf1r, Cct4, Npepl1, Tnfrsf13c, Calcoco1, Slc25a28, Trmt1, Lxn, Adgre1, Trappc5, Fhip2b,
Grhpr, Gale, Ap1s1, Hipk3, Ninj1, Ldah, Ptprf, Card11, Niban3, Relt, Hsd3b7, Blk, Tifab, Chmp1b, Tor2a, Dcps, Snw1, Cndp2, Ccdc174, Camta2, Tppp3, Lysmd2, Apoe, Ostf1, Atrx,
Fcmr, Fcrla, Prkar1a, Coro1c, Pts, C1qa, Snu13, Fam98c, Klf4, Mrpl46, Clpp, Plpbp, Cx3cr1, Mybbp1a, Stk4, Pold3
